renal hypomagnesemia 5 with ocular involvement
Homo sapiens, Rat Genome Database disease ontology annotations

A hypomagnesemia characterized by autosomal recessive inheritance of renal magnesium wasting with hypercalcinosis, progressive renal failure and severe ocular involvement that has material basis in homozygous mutation in the CLDN19 gene on chromosome 1p34.2.

Identifier: DOID:0060881
Synonyms: bilateral macular coloboma with hypercalciuria; CLDN19-RELATED CONDITION; familial hypomagnesemia with hypercalciuria, nephrocalcinosis and severe ocular involvement; FHHNC with severe ocular involvement; HOMG5; hypercalciuria-bilateral macular coloboma syndrome
Parent terms: is a primary hypomagnesemia; is a oculocerebrorenal syndrome; is a calcium metabolism disease; is a renal tubular transport disease; is a Hereditary Eye Diseases
Evidence codes: EXP inferred from experiment; IAGP association of genotype and phenotype

Genes annotated directly (2):
- CLDN16 (claudin 16): IAGP from ClinVar
- CLDN19 (claudin 19): EXP from CTD; IAGP from ClinVar; IAGP from OMIM; 4 more
